renal artery disease
Caenorhabditis elegans, Alliance of Genome Resources disease annotations

Pathological processes in any of the renal blood vessels

Identifier: DOID:2388
Synonyms: renal vascular disease; renal vascular diseases; renal vascular disorder; vascular disorder of kidney
Parent terms: is a artery disease; is a peripheral vascular disease; is a kidney disease
Child terms with annotated genes: renal artery obstruction (2)
Evidence codes: IEA electronic annotation

Associated genes (1):
- mthf-1 (putative methylenetetrahydrofolate reductase (NADPH)): implicated via orthology, IEA based on MTHFR (Hsa)

Further genes annotated to more specific terms (2):
sod-5, sod-1
